# immunoglobulin light chain amyloidosis

Organism: Mus musculus
Source: Alliance of Genome Resources disease annotations
Evidence codes: IEA electronic annotation

An amyloidosis that is characterized by misfolded and aggregated amyloidogenic immunoglobulin light chains produced by marrow clonal plasma cells.

Associated genes (4):
- Mmp3 (matrix metallopeptidase 3): marker via orthology, IEA based on MMP3 (Hsa)
- Mmp1b (matrix metallopeptidase 1b (interstitial collagenase)): marker via orthology, IEA based on MMP1 (Hsa)
- Mmp2 (matrix metallopeptidase 2): marker via orthology, IEA based on MMP2 (Hsa)
- Mmp1a (matrix metallopeptidase 1a (interstitial collagenase)): marker via orthology, IEA based on MMP1 (Hsa)

Identifier: DOID:0080933
Synonyms: AL amyloidosis; light chain amyloidosis; Primary AL amyloidosis; primary amyloid; Primary Amyloidosis; Primary systemic AL amyloidosis
Parent terms: is a heart disease; is a liver disease; is a kidney disease; is a inherited metabolic disorder; is a amyloidoma; is a amyloidosis
